Organism: Homo sapiens
Source: Harmonizome dataset GDSC Cell Line Gene Expression Profiles
Set type: cell line
Association: gene-cell line associations by differential expression of gene across cell lines
Measurement: gene expression by microarray

High expression (226):
CER1 HNRNPA0 ASNS DMTF1 UBE2D4 MTHFD2 LDHB HNRNPH3 MATR3 DPH5 THG1L MTERF1 MSTO1 GNA14 EIF4B SEM1 COPS6 CCNG1 SATL1 CREB1 HSPA8 ZCCHC10 DUSP12 GABRA5 HAX1
RNF41 EPHB1 PCDH11Y SKIC3 HNRNPH1 PRPH NDST3 SLC35B1 COMMD10 PSMD4 SGCG NPM1 BET1 CDKL3 UFC1 SLC25A6 TAC1 ZNF3 CASD1 PMS1 SARS1 TFCP2 PEX1 SLC25A13 NELL2
E2F6 IARS1 RBM48 HINT1 ADAM30 NFU1 RPL10A AP4M1 PRMT1 IL25 TRMT13 CPB2 AKAP9 ATP5PB SNX5 TXNL1 HEMK2 ZNF202 LRP1B KLHL20 BNIP1 CITED2 GATAD1 PTCD1 SCRG1
EIF4A2 COLGALT2 MDFI PIGC COL21A1 APOL5 MARS1 HSPA9 SKP1 TAF6 USP21 BBS10 RBMX DAB1 MAN2A1 POU4F1 ADRA1D AIMP2 NPHP4 EIF1B SLITRK3 HAP1 CFDP1 OLFML3 CRHBP
TRPC4 JAKMIP2 YTHDC2 DCTN4 DCLRE1A FZD1 IAPP CLSTN2 TAF6L MFAP4 KRIT1 TAF7 DAP3 ZNF394 SLC25A3 ATP5PO TRRAP PFKM JTB TCERG1 ODC1 MTR TTLL2 POLI NDUFS2
RACK1 TMEM177 BUD31 GARS1 CIRBP GABRA2 FLRT2 NACA EIF1 ZNF423 KCNJ4 PTH PTH1R CLK4 NPY1R CYCS LCMT2 LTA4H TRA2B MMP25 PCDH17 PDIA6 ZRSR2P1 FZD8 ZNF146
ATP5F1B CYTL1 NTNG1 PDZRN4 BGLAP TOMM20 ZKSCAN5 NARS1 TUBGCP5 YARS2 CUX2 ZNF157 ZKSCAN1 NXT2 ZNF33B EFS IFNA7 MRPL20 GLI1 CES1 CACNA1H C1QA DDIT3 PRPSAP1 HSP90B1
MAPT ACTN2 PNMA2 PEX19 ATP5MC2 SPCS2 NDST4 EPHA4 CYP46A1 SNUPN CALCRL POLR3C VAMP4 SH3BGR WDR77 GHRHR PREPL EEF1D IK TAF1D MEPCE NECAP1 ETF1 NPY5R HSPD1
DNAJC10 ACTR10 ABHD6 VBP1 PRRC2C CPSF4 PTPN13 NLGN4Y GPR20 RPL30 POU3F1 RAD51C CAMK1G CD1D CDK4 PPIP5K2 GTF2IRD1 TEF MRPL24 HOXD13 MRPS14 PRPF38B RPS14 PTGER3 VPS50
EIF3E

Low expression (132):
- RBM14 (RNA binding motif protein 14)
- MACO1 (macoilin 1)
- TXLNA (taxilin alpha)
- RAB27B (RAB27B, member RAS oncogene family)
- LAIR1 (leukocyte associated immunoglobulin like receptor 1)
- TMEM62 (transmembrane protein 62)
- PHKG2 (phosphorylase kinase catalytic subunit gamma 2)
- PPP4R4 (protein phosphatase 4 regulatory subunit 4)
- SFMBT1 (Scm like with four mbt domains 1)
- STAG2 (STAG2 cohesin complex component)
- F3 (coagulation factor III, tissue factor)
- TRAF2 (TNF receptor associated factor 2)
- IDI1 (isopentenyl-diphosphate delta isomerase 1)
- GPR3 (G protein-coupled receptor 3)
- CALB2 (calbindin 2)
- APBA3 (amyloid beta precursor protein binding family A member 3)
- DBI (diazepam binding inhibitor, acyl-CoA binding protein)
- BCL10 (BCL10 immune signaling adaptor)
- ZBTB14 (zinc finger and BTB domain containing 14)
- HCFC1 (host cell factor C1)
- SIPA1L3 (signal induced proliferation associated 1 like 3)
- PPP2R5A (protein phosphatase 2 regulatory subunit B'alpha)
- PTGS1 (prostaglandin-endoperoxide synthase 1)
- PARP16 (poly(ADP-ribose) polymerase family member 16)
- RNF126 (ring finger protein 126)
- NSD3 (nuclear receptor binding SET domain protein 3)
- ACTN4 (actinin alpha 4)
- RUFY2 (RUN and FYVE domain containing 2)
- MAN2B1 (mannosidase alpha class 2B member 1)
- PTDSS2 (phosphatidylserine synthase 2)
- DNM2 (dynamin 2)
- NRP2 (neuropilin 2)
- TOX (thymocyte selection associated high mobility group box)
- STIM1 (stromal interaction molecule 1)
- LPCAT4 (lysophosphatidylcholine acyltransferase 4)
- TMSB10 (thymosin beta 10)
- SMTN (smoothelin)
- ITGB1BP1 (integrin subunit beta 1 binding protein 1)
- SLC25A1 (solute carrier family 25 member 1)
- TRIM14 (tripartite motif containing 14)
- FAM13C (family with sequence similarity 13 member C)
- SNX6 (sorting nexin 6)
- CDK5 (cyclin dependent kinase 5)
- CDC25B (cell division cycle 25B)
- CIT (citron rho-interacting serine/threonine kinase)
- MYBL1 (MYB proto-oncogene like 1)
- SETD6 (SET domain containing 6, protein lysine methyltransferase)
- LRRC8B (leucine rich repeat containing 8 VRAC subunit B)
- LRTOMT (leucine rich transmembrane and O-methyltransferase domain containing)
- ZC3HAV1 (zinc finger CCCH-type containing, antiviral 1)
- NEK9 (NIMA related kinase 9)
- UBE3B (ubiquitin protein ligase E3B)
- IQGAP1 (IQ motif containing GTPase activating protein 1)
- PHF8 (PHD finger protein 8)
- ACADS (acyl-CoA dehydrogenase short chain)
- KCTD5 (potassium channel tetramerization domain containing 5)
- PFDN6 (prefoldin subunit 6)
- CDX1 (caudal type homeobox 1)
- PLEKHF1 (pleckstrin homology and FYVE domain containing 1)
- HSDL2 (hydroxysteroid dehydrogenase like 2)
- PDP1 (pyruvate dehydrogenase phosphatase catalytic subunit 1)
- TXNIP (thioredoxin interacting protein)
- BIRC3 (baculoviral IAP repeat containing 3)
- HTR3A (5-hydroxytryptamine receptor 3A)
- USP12 (ubiquitin specific peptidase 12)
- CACNA1A (calcium voltage-gated channel subunit alpha1 A)
- PRPS2 (phosphoribosyl pyrophosphate synthetase 2)
- SLC35A2 (solute carrier family 35 member A2)
- CDC45 (cell division cycle 45)
- CMPK1 (cytidine/uridine monophosphate kinase 1)
- RNPEPL1 (arginyl aminopeptidase like 1)
- PDIA2 (protein disulfide isomerase family A member 2)
- MC1R (melanocortin 1 receptor)
- AMPD3 (adenosine monophosphate deaminase 3)
- STS (steroid sulfatase)
- TTLL7 (tubulin tyrosine ligase like 7)
- LENEP (lens epithelial protein)
- FSCN2 (fascin actin-bundling protein 2, retinal)
- MOB1A (MOB kinase activator 1A)
- TRERF1 (transcriptional regulating factor 1)
- CHRNB2 (cholinergic receptor nicotinic beta 2 subunit)
- ADAMTS12 (ADAM metallopeptidase with thrombospondin type 1 motif 12)
- ETV4 (ETS variant transcription factor 4)
- TANC2 (tetratricopeptide repeat, ankyrin repeat and coiled-coil containing 2)
- HSPA1L (heat shock protein family A (Hsp70) member 1 like)
- PPP6C (protein phosphatase 6 catalytic subunit)
- PPP1R10 (protein phosphatase 1 regulatory subunit 10)
- MED24 (mediator complex subunit 24)
- LDLR (low density lipoprotein receptor)
- GAD2 (glutamate decarboxylase 2)
- RHD (Rh blood group D antigen)
- VASP (vasodilator stimulated phosphoprotein)
- CCNE2 (cyclin E2)
- GPR157 (G protein-coupled receptor 157)
- MYO1F (myosin IF)
- TAPBP (TAP binding protein)
- MAP3K11 (mitogen-activated protein kinase kinase kinase 11)
- SSX3 (SSX family member 3)
- PITPNM1 (phosphatidylinositol transfer protein membrane associated 1)
- KIF1C (kinesin family member 1C)
- PSME1 (proteasome activator subunit 1)
- PKN2 (protein kinase N2)
- SLC17A5 (solute carrier family 17 member 5)
- ZKSCAN3 (zinc finger with KRAB and SCAN domains 3)
- GOLGA3 (golgin A3)
- ZFP36 (ZFP36 zinc finger CCCH-type)
- FOSL1 (FOS like 1, AP-1 transcription factor subunit)
- MUM1
- SPATA1 (spermatogenesis associated 1)
- TRAM2 (translocation associated membrane protein 2)
- IRF2 (interferon regulatory factor 2)
- PARN (poly(A)-specific ribonuclease)
- ABL2 (ABL proto-oncogene 2, non-receptor tyrosine kinase)
- TDRD7 (tudor domain containing 7)
- KCNMB2 (potassium calcium-activated channel subfamily M regulatory beta subunit 2)
- CTBP1 (C-terminal binding protein 1)
- RNF19A (ring finger protein 19A, RBR E3 ubiquitin protein ligase)
- PRKCA (protein kinase C alpha)
- FOSL2 (FOS like 2, AP-1 transcription factor subunit)
- RAB27A (RAB27A, member RAS oncogene family)
- IFNAR1 (interferon alpha and beta receptor subunit 1)
- COLQ (collagen like tail subunit of asymmetric acetylcholinesterase)
- GNB1L (G protein subunit beta 1 like)
- ALAS1 (5'-aminolevulinate synthase 1)
- ZNF671 (zinc finger protein 671)
- RPS27L (ribosomal protein S27 like)
- KIAA0319L (KIAA0319 like)
- PAQR4 (progestin and adipoQ receptor family member 4)
- CP (ceruloplasmin)
- DNASE1L1 (deoxyribonuclease 1 like 1)
- DOCK5 (dedicator of cytokinesis 5)
- FLOT1 (flotillin 1)

Gene set: ES8
